presynaptic actin cytoskeleton
Canis lupus familiaris, Gene Ontology annotations

The actin cytoskeleton that is part of a presynapse.

Identifier: GO:0099143
Parent terms: is a actin cytoskeleton; is a presynaptic cytoskeleton
Aspect: cellular component
Evidence codes: IEA electronic annotation

Genes annotated directly (1):
- FAM107A (family with sequence similarity 107 member A): is active in, IEA
